Paraganglioma
Homo sapiens, Human Phenotype Ontology gene annotations

A carotid body tumor (also called paraganglionoma or chemodectoma) is a tumor found in the upper neck at the branching of the carotid artery. They arise from the chemoreceptor organ (paraganglion) located in the adventitia of the carotid artery bifurcation.

Identifier: HP:0002668
Synonyms: Carotid body tumors; Carotid body tumours; Paragangliomas
Parent terms: is a Neuroendocrine neoplasm
Child terms with annotated genes: Paraganglioma of head and neck (17); Chemodectoma (4)

Genes with this phenotype in their diseases (19):
- SDHA (succinate dehydrogenase complex flavoprotein subunit A): Carney-Stratakis syndrome (ORPHA:97286, very frequent); pheochromocytoma/paraganglioma syndrome 5 (OMIM:614165, 2/2); Carney triad (ORPHA:139411, frequent); 1 more
- KIF1B (kinesin family member 1B): Hereditary pheochromocytoma-paraganglioma (ORPHA:29072, very frequent)
- RET (ret proto-oncogene): Hereditary pheochromocytoma-paraganglioma (ORPHA:29072, very frequent); Sporadic pheochromocytoma/secreting paraganglioma (ORPHA:276621, very frequent)
- SDHB (succinate dehydrogenase complex iron sulfur subunit B): Carney-Stratakis syndrome (OMIM:606864); Carney-Stratakis syndrome (ORPHA:97286, very frequent); pheochromocytoma/paraganglioma syndrome 4 (OMIM:115310); 3 more
- CCND1 (cyclin D1): Von Hippel-Lindau disease (ORPHA:892, very rare); von Hippel-Lindau disease (OMIM:193300)
- MAX (MYC associated transcriptional regulator X): Hereditary pheochromocytoma-paraganglioma (ORPHA:29072, very frequent)
- VHL (von Hippel-Lindau tumor suppressor): Von Hippel-Lindau disease (ORPHA:892, very rare); Hereditary pheochromocytoma-paraganglioma (ORPHA:29072, very frequent); von Hippel-Lindau disease (OMIM:193300); 1 more
- EPAS1 (endothelial PAS domain protein 1): Sporadic pheochromocytoma/secreting paraganglioma (ORPHA:276621, very frequent)
- SDHC (succinate dehydrogenase complex subunit C): Carney-Stratakis syndrome (OMIM:606864); Carney-Stratakis syndrome (ORPHA:97286, very frequent); Carney triad (ORPHA:139411, frequent); 2 more
- SDHAF2 (succinate dehydrogenase complex assembly factor 2): Hereditary pheochromocytoma-paraganglioma (ORPHA:29072, very frequent)
- DNMT3A (DNA methyltransferase 3 alpha): Sporadic pheochromocytoma/secreting paraganglioma (ORPHA:276621, very frequent)
- MDH2 (malate dehydrogenase 2): Hereditary pheochromocytoma-paraganglioma (ORPHA:29072, very frequent)
- TMEM127 (transmembrane protein 127): Hereditary pheochromocytoma-paraganglioma (ORPHA:29072, very frequent)
- SLC25A11 (solute carrier family 25 member 11): pheochromocytoma/paraganglioma syndrome 6 (OMIM:618464, 7/7); Hereditary pheochromocytoma-paraganglioma (ORPHA:29072, very frequent)
- SDHD (succinate dehydrogenase complex subunit D): Carney-Stratakis syndrome (OMIM:606864); Carney-Stratakis syndrome (ORPHA:97286, very frequent); Hereditary pheochromocytoma-paraganglioma (ORPHA:29072, very frequent); 2 more
- NF1 (neurofibromin 1): Hereditary pheochromocytoma-paraganglioma (ORPHA:29072, very frequent)
- FH (fumarate hydratase): Hereditary pheochromocytoma-paraganglioma (ORPHA:29072, very frequent)
- DLST (dihydrolipoamide S-succinyltransferase): pheochromocytoma/paraganglioma syndrome 7 (OMIM:618475, 6/8); Hereditary pheochromocytoma-paraganglioma (ORPHA:29072, very frequent)
- ATRX (ATRX chromatin remodeler): Neuroendocrine tumor of stomach (ORPHA:100075, very rare)
